Organism: Homo sapiens
Source: Harmonizome dataset GeneSigDB Published Gene Signatures
Set type: PubMedID
Association: gene-PubMedID associations by PubMedID of publication reporting gene signature
Measurement: association by data aggregation

Genes (24):
- MAPK1 (mitogen-activated protein kinase 1)
- ALDH18A1 (aldehyde dehydrogenase 18 family member A1)
- DDR1 (discoidin domain receptor tyrosine kinase 1)
- PTPRG (protein tyrosine phosphatase receptor type G)
- CDK8 (cyclin dependent kinase 8)
- MVK (mevalonate kinase)
- PTPRZ1 (protein tyrosine phosphatase receptor type Z1)
- PTPRO (protein tyrosine phosphatase receptor type O)
- ATM (ATM serine/threonine kinase)
- PGK1 (phosphoglycerate kinase 1)
- STK39 (serine/threonine kinase 39)
- AK2 (adenylate kinase 2)
- SGK1 (serum/glucocorticoid regulated kinase 1)
- PTPRN2 (protein tyrosine phosphatase receptor type N2)
- PDGFRA (platelet derived growth factor receptor alpha)
- ACP3 (acid phosphatase 3)
- DCLK1 (doublecortin like kinase 1)
- ADK (adenosine kinase)
- PRKG1 (protein kinase cGMP-dependent 1)
- DUSP11 (dual specificity phosphatase 11)
- PTPN2 (protein tyrosine phosphatase non-receptor type 2)
- PRKCA (protein kinase C alpha)
- PTPN6 (protein tyrosine phosphatase non-receptor type 6)
- PTPRC (protein tyrosine phosphatase receptor type C)

Set: 12175522-table1
Study: PMID:12175522
Link: http://genesigdb.org/genesigdb/signaturedetail.jsp?signatureId=12175522-table1
